SOX2 21211035 CHIPSEQ LN229 GBM
Homo sapiens, ChEA3, literature ChIP-seq library

Content: genes bound by the factor in one published ChIP-seq study

Putative targets (3161):
A1CF, AADAC, AADAT, AAK1, AARD, AATF, ABCA12, ABCA13, ABCB5, ABCB7, ABCB8, ABCC1, ABCC11, ABCC12, ABCC4, ABCC5, ABCC6, ABCG1, ABI2, ABI3BP, ABL1, ABLIM2, ABLIM3, ABTB2, ABTB3,
ACAA2, ACAN, ACBD3, ACBD4, ACER3, ACIN1, ACKR1, ACKR3, ACO1, ACO2, ACOT7, ACOXL, ACSL5, ACSL6, ACSS3, ACTL7B, ACTN1, ACTR1A, ACTR1B, ACTRT1, ACVR1C, ACVR2A, ACYP1, ACYP2, ADAM17,
ADAM2, ADAM28, ADAM29, ADAMTS15, ADAMTS16, ADAMTS17, ADAMTS19, ADAMTS5, ADAMTS6, ADAMTS8, ADAMTS9, ADAMTSL1, ADAMTSL3, ADAT1, ADCK1, ADCY2, ADCY3, ADCYAP1, ADD1, ADGRB3, ADGRD1, ADGRF1, ADGRG2, ADGRL2, ADGRL3,
ADGRV1, ADIG, ADK, ADORA3, ADPRHL1, ADRA1A, ADRA1B, ADRA1D, ADRA2A, ADRB2, AEBP2, AFAP1, AFF2, AFF3, AFF4, AFG1L, AFMID, AGA, AGAP1, AGBL1, AGBL4, AGK, AGL, AGMO, AGO2,
AGRN, AGTR1, AHCYL1, AHCYL2, AHNAK, AICDA, AIFM1, AIMP1, AIRE, AJAP1, AK7, AKAP1, AKAP19, AKAP6, AKR1D1, AKR7A2, AKT3, ALAS1, ALB, ALCAM, ALDH1A1, ALDH1B1, ALG10, ALG10B, ALG6,
ALK, ALLC, ALMS1, ALPG, ALPK3, ALX1, ALX4, AMBRA1, AMOT, AMPD3, AMPH, AMY1B, ANAPC1, ANAPC10, ANAPC4, ANGPT1, ANKDD1A, ANKFN1, ANKFY1, ANKH, ANKMY2, ANKRD20A3P, ANKRD26P1, ANKRD44, ANKS1A,
ANKS1B, ANKS6, ANO1, ANO10, ANO2, ANO3, ANO6, ANO7, ANTXR1, ANXA1, ANXA10, ANXA8, AOX1, AP2A1, AP2B1, AP3B1, APBA1, APBA2, APBB1IP, APC, APCDD1L, API5, APIP, APLNR, APLP2,
APOB, APOL3, APOOL, APP, AQP2, ARAP1, ARAP2, ARAP3, ARC, ARF6, ARFGAP3, ARFGEF1, ARFGEF2, ARFIP1, ARGLU1, ARHGAP10, ARHGAP17, ARHGAP19, ARHGAP24, ARHGAP26, ARHGAP32, ARHGAP35, ARHGAP4, ARHGAP5, ARHGAP6,
ARHGDIA, ARHGEF1, ARHGEF10L, ARHGEF12, ARHGEF26, ARHGEF35, ARHGEF37, ARHGEF38, ARID1B, ARID5B, ARL4A, ARL4C, ARL6, ARL6IP6, ARMC9, ARMCX2, ARPC1A, ARPP21, ARRDC3, ARRDC4, ARSJ, ART3, ASAH1, ASAP1, ASAP2,
ASAP3, ASB1, ASB17, ASB3, ASB5, ASB9, ASH1L, ASNS, ASPH, ASTN2, ASXL2, ATAD5, ATF7, ATF7IP, ATG4B, ATG4C, ATG7, ATL1, ATP10A, ATP11B, ATP12A, ATP1A3, ATP1B1, ATP2B2, ATP2B4,
ATP5F1C, ATP6V1G1, ATP6V1H, ATP7A, ATP8A1, ATP8A2, ATP8B2, ATP8B4, ATP9A, ATP9B, ATRNL1, ATRX, ATXN10, ATXN7, ATXN7L2, AUH, AUTS2, AVPR1A, AXIN1, AXIN2, AXL, B3GALNT2, B3GALT5, B3GAT1, B3GNT2,
B4GALNT1, B4GALT4, B4GALT5, BABAM2, BAGE, BAGE3, BAHD1, BAIAP2L1, BAMBI, BANK1, BANP, BARHL1, BARHL2, BASP1, BAZ2B, BBS9, BCAS1, BCAS3, BCAT1, BCHE, BCL11A, BCL2, BCL2L1, BCL2L14, BCOR,
BCORL1, BCR, BDKRB2, BEST3, BICDL1, BID, BIRC5, BIRC6, BLK, BLM, BLOC1S5, BMP2, BMP2K, BMP7, BMPER, BMPR1B, BNC2, BNIP3, BOC, BOD1, BOD1L1, BOLA3, BOLL, BORCS5, BPIFA1,
BPNT2, BPTF, BRCC3, BRD1, BRD10, BRD8, BRINP1, BRINP2, BRINP3, BSND, BTBD3, BTBD9, BTC, BTF3, BTG1, BTG3, BTK, BUD13, C1D, C1GALT1, C1QL2, C1QTNF3, C1QTNF4, C1QTNF8, C2orf69,
C2orf76, CA10, CA13, CA4, CA9, CAB39, CABIN1, CABP1, CACNA1A, CACNA1B, CACNA1C, CACNA1D, CACNA1I, CACNA2D1, CACNA2D3, CACNB2, CACNB4, CACNG3, CACNG4, CACNG7, CADM1, CADM2, CADM3, CADM4, CADPS2,
CALCOCO1, CALCR, CALCRL, CALD1, CALN1, CAMK1D, CAMK1G, CAMK2B, CAMK2N1, CAMTA1, CAND1, CAP1, CAP2, CAPN1, CAPN10, CAPN13, CAPN15, CAPN5, CAPN9, CAPRIN2, CAPZB, CARD11, CARM1, CASD1, CASK,
CASP10, CAV2, CAVIN3, CBLB, CBLN2, CBLN4, CC2D1B, CCDC102B, CCDC126, CCDC134, CCDC138, CCDC146, CCDC184, CCDC33, CCDC34, CCDC50, CCDC54, CCDC57, CCDC69, CCDC86, CCDC88A, CCDC91, CCKAR, CCN4, CCNB2,
CCND1, CCNG1, CCNH, CCNI2, CCNL1, CCR3, CCR4, CCSER2, CCT8, CCT8L2, CD109, CD180, CD226, CD27, CD28, CD2AP, CD36, CD44, CD46, CD47, CD48, CD5, CD53, CD6, CD82,
CD83, CD8A, CDC20, CDC26, CDC27, CDC42EP4, CDC50A, CDC50B, CDC5L, CDC73, CDCA7L, CDH10, CDH11, CDH12, CDH13, CDH15, CDH18, CDH19, CDH2, CDH22, CDH23, CDH4, CDH5, CDH6, CDH7,
CDH8, CDH9, CDHR3, CDK14, CDK18, CDK2, CDK5RAP2, CDK8, CDKAL1, CDKN2B, CDNF, CDO1, CDRT4, CDYL, CDYL2, CEACAM4, CEBPD, CELF2, CELF4, CELF5, CEMIP, CEMIP2, CENPC, CENPM, CENPO,
CEP112, CEP126, CEP164, CEP170, CEP250, CEP72, CEP89, CERK, CERS6, CETN3, CFAP52, CFL1, CHAT, CHCHD3, CHCHD7, CHD1, CHD2, CHD4, CHD5, CHD9, CHEK2, CHFR, CHGB, CHI3L1, CHKA,
CHL1, CHLSN, CHM, CHN2, CHODL, CHORDC1, CHRDL2, CHRM2, CHRM3, CHST11, CHST15, CHST5, CHSY3, CIAO2B, CIB2, CIBAR2, CIITA, CIMIP5, CIP2A, CITED2, CKM, CLASP1, CLASP2, CLDN12, CLDN19,
CLDN8, CLEC16A, CLIC5, CLINT1, CLMN, CLMP, CLPB, CLSTN2, CLXN, CLYBL, CMIP, CMKLR2, CMTM2, CMTM6, CMYA5, CNDP2, CNIH3, CNKSR2, CNNM2, CNOT6L, CNTN2, CNTN3, CNTN4, CNTN5, CNTN6,
CNTNAP2, CNTNAP5, COBL, COBLL1, COG2, COL11A1, COL11A2, COL12A1, COL14A1, COL15A1, COL19A1, COL1A2, COL20A1, COL22A1, COL25A1, COL27A1, COL2A1, COL4A1, COL4A3, COL4A5, COL4A6, COL5A1, COLEC10, COMMD10, COP1,
COPB1, COPS7A, COPS8, COPZ1, CORIN, CORO2B, CORO6, CORO7, COX10, COXFA4, COXFA4L2, CPA4, CPEB2, CPED1, CPLANE1, CPLX2, CPM, CPNE4, CPNE8, CPPED1, CPQ, CPSF6, CPT1C, CPXCR1, CPXM2,
CPZ, CRB2, CRCP, CREB3L2, CREB5, CREBBP, CRHR2, CRIM1, CRIPAK, CRISPLD2, CRTC1, CRTC3, CRY1, CRYAA, CRYBA4, CRYBB3, CRYL1, CSDC2, CSF3R, CSMD1, CSMD2, CSMD3, CSNK1D, CSNK1G3, CSRP1,
CST9L, CTAGE1, CTBP2, CTCF, CTDSPL, CTH, CTIF, CTNNA1, CTNNA2, CTNNA3, CTNND2, CTSZ, CUL2, CUX2, CWC15, CWC22, CWC27, CWH43, CX3CL1, CX3CR1, CXADR, CXCL8, CXCR4, CXXC4, CYB561D2,
CYB5A, CYB5R3, CYCS, CYLC2, CYLD, CYP24A1, CYP26B1, CYP26C1, CYP2J2, CYP2S1, CYP8B1, CYRIA, CYTH3, CYTH4, CYYR1, DAAM1, DAB1, DACH2, DACT3, DAD1, DAG1, DAGLB, DAP, DAPK1, DAZL,
DCAF12L1, DCAF13, DCAF5, DCC, DCD, DCDC2, DCHS2, DCLK2, DCN, DCP1A, DCST2, DCSTAMP, DCT, DCTD, DCX, DDIT4L, DDX19A, DDX31, DECR1, DEFB109A, DEFB114, DEFB115, DENND10P1, DENND1A, DENND3,
DENND4A, DENND4C, DENND5A, DEPDC1B, DEPDC5, DES, DGKB, DGKD, DHCR7, DHFR, DHX15, DHX35, DIAPH3, DIP2C, DIRC1, DIS3L2, DISC1, DKC1, DKK2, DLC1, DLG1, DLG2, DLG5, DLGAP1, DLGAP2,
DLGAP4, DLK2, DLST, DMBX1, DMC1, DMD, DMRTA1, DMRTB1, DMTF1, DNAH17, DNAH7, DNAH9, DNAI4, DNAI7, DNAJA1, DNAJB6, DNAJC13, DNAJC3, DNAJC6, DNM3, DNMT3A, DOCK1, DOCK10, DOCK2, DOCK4,
DOCK5, DOCK7, DOCK9, DOHH, DOK5, DOP1B, DOT1L, DPEP1, DPF3, DPP10, DPP6, DPPA5, DPYD, DPYS, DPYSL5, DRC8, DRD1, DSC1, DSCAM, DSCAML1, DSG4, DTNA, DTNB, DTWD2, DUS2,
DUSP1, DUSP18, DUSP22, DUSP26, DUSP5, DUSP9, DYNC1LI2, DYRK2, E2F3, E2F6, E4F1, EARS2, EBF1, EBF3, EBPL, ECE2, ECEL1, EDA, EDAR, EDIL3, EDN2, EDN3, EEFSEC, EEPD1, EFCAB3,
EFCAB6, EFEMP1, EFHB, EFHC2, EFHD2, EFNA4, EFNA5, EGFL6, EGFL7, EGFR, EGLN1, EGLN2, EGLN3, EGR3, EGR4, EHD4, EIF2AK4, EIF3B, EIF3H, EIF3M, EIF4G3, EIF4H, EIF5A2, EIF5B, EIPR1,
ELAC1, ELAPOR1, ELAVL2, ELAVL4, ELL2, ELMO1, ELOVL2, ELOVL6, ELP3, ELP4, EML1, EML5, EMP1, EMX1, EN2, ENAH, ENC1, ENDOV, ENGASE, ENOX1, ENPP1, ENPP6, ENPP7, ENTPD3, ENY2,
EOMES, EPAS1, EPB41L1, EPB41L2, EPC2, EPHA3, EPHA4, EPHA7, EPHB1, EPHB2, EPHB3, EPM2A, EPN3, EPS15, EPS8L2, EPX, ERBB3, ERBB4, ERC1, ERCC4, ERCC5, ERGIC1, ERGIC2, ERGIC3, ERI1,
ESRRG, ESX1, ESYT2, ETNK1, ETNPPL, ETS1, ETS2, ETV1, ETV3, ETV5, ETV6, ETV7, EVC2, EVI5, EXD2, EXOC4, EXOC7, EXT1, EXTL2, EYA2, EYS, F13A1, FABP5, FABP6, FAF1,
FAF2, FAM117A, FAM120A, FAM135A, FAM135B, FAM13A, FAM174A, FAM181B, FAM20A, FAM20C, FAM3B, FAM43A, FAM50B, FAM53B, FAM78B, FAM86C1P, FAM9B, FANCC, FANCL, FAR2, FAS, FASLG, FASTKD2, FAT2, FBL,
FBLN1, FBLN2, FBLN7, FBP1, FBXL17, FBXL3, FBXL7, FBXL9P, FBXO16, FBXO2, FBXO31, FBXO33, FBXO34, FBXO36, FBXO4, FBXO42, FBXO5, FBXO8, FBXW11, FBXW7, FBXW8, FCGR1BP, FCMR, FER, FERMT2,
FES, FGD4, FGD5, FGF1, FGF10, FGF12, FGF13, FGF14, FGF19, FGF20, FGF3, FGF5, FGF9, FGFR2, FGGY, FHL2, FHOD3, FICD, FIGN, FKBP1A, FKBP5, FLI1, FLNB, FLNC, FLRT2,
FLT1, FLT4, FMN2, FMNL2, FMNL3, FMO1, FMR1NB, FNDC3A, FNDC3B, FNIP1, FOLH1, FOXA2, FOXB1, FOXB2, FOXD1, FOXD2, FOXD4L4, FOXG1, FOXJ2, FOXJ3, FOXK2, FOXN3, FOXO1, FOXO3, FOXP1,
FOXP2, FPGS, FRG1, FRK, FRMD1, FRMD4A, FRMD5, FRMPD1, FRRS1, FRY, FSIP1, FSTL3, FSTL4, FSTL5, FTCD, FTMT, FUBP1, FUT8, FXYD6, FYCO1, FYTTD1, FZD1, FZD2, FZD7, FZD8,
FZD9, G3BP2, GAB1, GAB2, GAB4, GABARAPL2, GABBR2, GABRG1, GABRG2, GAD1, GADD45A, GADD45G, GADL1, GAL3ST2, GALNT1, GALNT13, GALNT14, GALNT17, GALNT18, GALNT2, GALNT5, GALNT6, GALR1, GALT, GAN,
GAP43, GATA5, GATB, GBE1, GC, GCDH, GCN1, GCOM1, GDF6, GDPD5, GET1, GFI1, GFM2, GFRA2, GGA3, GGNBP2, GGT5, GGTLC1, GGTLC2, GHITM, GHR, GHRHR, GIGYF2, GIN1, GIPC2,
GJB5, GJB7, GLCCI1, GLCE, GLI2, GLI3, GLIDR, GLIPR1L1, GLIS1, GLRX3, GLT6D1, GLT8D2, GLUD2, GM2A, GMEB2, GNA12, GNA13, GNAI1, GNAL, GNAO1, GNAQ, GNAS, GNB1L, GNG11, GNG12,
GNG2, GNLY, GNPDA2, GOLGA1, GOLGA2, GOLGA2P11, GOLGA4, GOLGA5, GOLIM4, GOLM2, GOSR2, GOT2, GPAM, GPATCH2, GPC1, GPC5, GPC6, GPCPD1, GPIHBP1, GPN3, GPR12, GPR137B, GPR139, GPR141, GPR149,
GPR158, GPR161, GPR39, GPR85, GPRC5C, GPRIN3, GPSM1, GPT2, GRAMD4, GRB2, GREM2, GRHL2, GRHL3, GRIA1, GRIA2, GRID1, GRIK2, GRIK3, GRIN2A, GRK3, GRK4, GRK5, GRK6, GRM2, GRM3,
GRM4, GRM7, GRM8, GSAP, GSDMC, GSDME, GSE1, GSG1L, GSK3A, GSS, GSTA3, GSTK1, GTF2F2, GTF2H1, GTSE1, GUCA2B, GUCY1B1, GUSBP4, GYPC, GYS2, H1-8, H2BC13, H6PD, HAS2, HAT1,
HCLS1, HDAC4, HDAC9, HDDC2, HDGFL1, HDLBP, HEATR1, HEATR5B, HEBP1, HEMK2, HERPUD2, HEY1, HEY2, HGF, HHAT, HHIP, HHIPL2, HILPDA, HINT1, HIPK2, HIPK3, HIVEP1, HIVEP2, HLA-E, HLA-G,
HLCS, HLF, HMCN1, HMGB1P1, HMGCR, HMGN1, HMGN2, HMGN3, HMHB1, HNF4G, HNMT, HNRNPAB, HNRNPLL, HNRNPR, HOMER2, HOXA1, HOXA10, HP1BP3, HPCAL1, HPN, HPSE2, HRH1, HRH2, HS2ST1, HS3ST1,
HS3ST3A1, HS3ST3B1, HS6ST3, HSBP1, HSD17B2, HSD17B3, HSD3B2, HSDL1, HSF1, HSF2BP, HSPA9, HTR1A, HTR2A, HTR2C, HTR7, HTRA1, HUWE1, HYLS1, ICE2, ICOS, ID2, IDE, IFI44, IFNA14, IFRD1,
IFT38, IFT56, IGDCC3, IGFBP3, IGFBP7, IGFL1, IGSF11, IGSF21, IHO1, IKBIP, IKZF1, IL12A, IL12B, IL15, IL18RAP, IL1R1, IL1R2, IL1RAP, IL1RAPL2, IL27RA, IL6, IL6R, IMMP2L, IMMT, IMPA2,
INMT, INPP4B, INPP5K, INSC, INSIG1, INSIG2, INTS2, INTS6, INTU, IP6K1, IPMK, IPO11, IPO7, IPO8, IPO9, IPPK, IQCH, IQGAP2, IQGAP3, IQSEC1, IRAG2, IRAK1BP1, IRF2BP2, IRF8, IRS1,
IRS2, IRS4, IRX1, IRX2, IRX2-DT, IRX4, ISLR2, ISOC1, ISOC2, ISX, ITGB1, ITM2C, ITPK1, ITPR2, ITPR3, ITSN2, IVD, IVNS1ABP, JAG1, JAK1, JAKMIP1, JAZF1, JMJD1C, JMY, JPH1,
JUN, KALRN, KANK1, KANSL1, KANSL1L, KANSL3, KATNAL1, KATNIP, KCNA6, KCNAB1, KCNAB2, KCNB2, KCNC2, KCND2, KCND3, KCNE3, KCNF1, KCNG2, KCNH2, KCNH5, KCNH7, KCNH8, KCNIP1, KCNIP4, KCNJ14,
KCNJ2, KCNJ3, KCNJ6, KCNK1, KCNK10, KCNK2, KCNK9, KCNMB2, KCNMB4, KCNN3, KCNQ1, KCNQ2, KCNQ4, KCNQ5, KCNRG, KCNS3, KCNT2, KCTD16, KCTD2, KCTD7, KCTD8, KDM3A, KDM4C, KEL, KHDRBS2,
KHDRBS3, KIAA0319L, KICS2, KIF13B, KIF1C, KIF5A, KIF9, KIRREL3, KIT, KLB, KLF12, KLF14, KLF5, KLF9, KLHL1, KLHL26, KLHL3, KLHL31, KLHL8, KLK5, KMT2B, KMT2C, KMT5B, KNDC1, KNL1,
KPNA6, KRABD3, KRABD4, KRAS, KRT24, KRT6B, KRT77, KRT86, KRTAP19-1, KRTAP19-5, KRTAP20-2, KRTAP3-2, KSR1, KSR2, KY, KYNU, L3MBTL4, LAMA2, LAMB3, LAMB4, LAMC1, LAMC2, LAMC3, LAMP2, LANCL2,
LAP3, LARGE1, LARP1, LARP4, LARP4B, LARP7, LARS1, LBH, LBR, LCE3C, LCE3D, LCLAT1, LCN2, LCORL, LCTL, LDB2, LDHC, LDLRAD3, LELP1, LEP, LEPROTL1, LGALS12, LGMN, LGR6, LGSN,
LHCGR, LHFPL3, LHX1, LHX2, LHX4, LHX5, LIMK2, LIN9, LINC00487, LINC00951, LINC02694, LINC02912, LINC02915, LINC03040, LINGO2, LIPC, LIPE, LMAN1, LMBR1, LMCD1, LMLN, LMO1, LMO3, LMO4, LMOD3,
LMX1A, LMX1B, LNPK, LONP2, LONRF2, LOXL2, LPGAT1, LPIN1, LPO, LPP, LRATD1, LRATD2, LRBA, LRCH1, LRFN5, LRIG1, LRIG3, LRP12, LRP1B, LRP2, LRP5, LRP8, LRPAP1, LRPPRC, LRRC15,
LRRC28, LRRC3, LRRC31, LRRC32, LRRC36, LRRC40, LRRC4C, LRRC55, LRRC7, LRRCC1, LRRIQ1, LRRIQ3, LRRK1, LRRN1, LRRN2, LRRTM4, LSAMP, LSM3, LSM6, LSMEM1, LTBP1, LTF, LY86, LYPLAL1, MAD1L1,
MAF, MAFB, MAGEA1, MAGEA10, MAGEA3, MAGEB6, MAGEC1, MAGEC2, MAGED1, MAGEE1, MAGEF1, MAGI1, MAGI2, MAL2, MAMDC2, MAML2, MAML3, MAN1A1, MAN1A2, MAN2A1, MAN2A2, MANBAL, MAP1B, MAP2, MAP2K1,
MAP2K3, MAP2K7, MAP3K11, MAP3K2, MAP3K20, MAP3K21, MAP3K3, MAP3K9, MAP4K3, MAP9, MAPK1, MAPK10, MAPK12, MAPK8IP2, MAPK9, MAPKAP1, MAPKBP1, MAPT, MARCHF10, MARCKS, MARF1, MARK1, MAT2B, MATCAP2, MATN1,
MBD2, MBD5, MBNL2, MBOAT2, MBP, MCC, MCCC1, MCHR2, MCM3, MCTP1, MCTP2, MCU, MDGA1, MDM2, MDN1, ME1, MECOM, MED12L, MED13, MED17, MED25, MED26, MED27, MED4, MEF2D,
MEGF10, MEGF11, MEIS2, MEOX2, MEP1B, MERTK, METTL15, METTL16, METTL2A, METTL6, MEX3C, MFAP3, MFHAS1, MFNG, MFSD1, MGAM, MGAT1, MGAT4C, MGAT5, MGAT5B, MGLL, MGRN1, MICAL2, MICALL2, MIER3,
MINAR1, MINDY4, MIPEP, MLLT10, MLLT3, MMD2, MMEL1, MMP13, MMP24, MMRN1, MMUT, MN1, MND1, MNDA, MOB2, MOGAT2, MON2, MORC1, MORC2, MORC3, MORC4, MPDZ, MPHOSPH6, MPHOSPH9, MPPED1,
MRE11, MRM1, MRM3, MROH5, MRPL22, MRPL38, MRPL39, MRPL50, MRPS22, MRPS35, MRPS6, MRRF, MRTFA, MS4A10, MSI2, MSN, MSR1, MSX1, MSX2, MT2A, MTAP, MTCH2, MTCL1, MTERF4, MTFMT,
MTHFS, MTIF3, MTMR1, MTMR7, MTPN, MTR, MTRR, MTUS2, MUC2, MVB12B, MVK, MXRA5, MYBBP1A, MYCL, MYCN, MYEOV, MYF5, MYF6, MYL1, MYLIP, MYLK, MYLK2, MYO10, MYO15A, MYO18B,
MYO19, MYO1D, MYO1E, MYO5A, MYO5C, MYOM1, MYOM2, MYOM3, MYOZ2, MYT1, MYT1L, MZT1, N4BP2L1, N4BP2L2, NAA15, NAALADL2, NABP1, NAGA, NAPEPLD, NAPG, NARS2, NAT1, NAV2, NAV3, NAXD,
NBEA, NCAM1, NCAM2, NCAPD2, NCAPG2, NCOA2, NCOR1, NCOR2, NCR2, NCS1, NCSTN, NDFIP1, NDFIP2, NDST3, NDST4, NDUFAF2, NDUFB1, NDUFB4, NDUFB9, NDUFS4, NDUFS5, NECAB2, NECTIN1, NECTIN4, NEDD1,
NEDD4, NEDD4L, NEGR1, NEK2, NEK6, NELL1, NEO1, NETO1, NEU4, NEURL1, NEUROD4, NEUROD6, NEUROG3, NEXMIF, NEXN, NF1, NFASC, NFATC2, NFE2L3, NFIB, NFU1, NGEF, NHLRC1, NHS, NHSL3,
NINL, NIPAL2, NKAIN3, NKD2, NKX6-1, NLGN1, NLGN4X, NLK, NMBR, NMD3, NME7, NMNAT3, NNT, NOCT, NOD1, NOD2, NOG, NOL10, NOL4, NOS1AP, NOVA1, NOXA1, NOXO1, NPAS3, NPC1L1,
NPC2, NPEPL1, NPFFR2, NPHP3, NPHP4, NPLOC4, NPM1, NPPB, NPS, NPTX1, NPTX2, NPVF, NPY4R, NR2C2, NR2E1, NR2F1, NR2F2, NR3C1, NR3C2, NR4A2, NR5A2, NR6A1, NRAP, NRG1, NRG2,
NRG3, NRGN, NRP1, NRP2, NRXN1, NRXN3, NSFL1C, NSG2, NSMCE2, NSUN3, NSUN4, NT5C1B, NT5M, NTF3, NTM, NTN1, NTNG1, NTRK2, NTRK3, NUBPL, NUDCD3, NUDT12, NUDT3, NUF2, NUP58,
NUP62CL, NUP93, NXF1, NXPH1, NXPH2, OBSCN, OCIAD1, ODF1, OFCC1, OGDH, OGDHL, OGT, OLA1, OLFM1, OLFM2, OLFM3, ONECUT1, OPA1, OPCML, OPRD1, OPRK1, OR10A6, OR11H12, OR11H4, OR14I1,
OR1C1, OR1E1, OR1J2, OR1K1, OR2B2, OR2L13, OR4C12, OR56A3, OR5AC2, OR5C1, OR5D13, OR5D16, OR5K1, OR5T3, OR6C74, OR7A17, ORC3, ORC4, OSBP2, OSBPL10, OSBPL6, OSBPL7, OSGIN1, OTOF, OTOGL,
OTOR, OTOS, OTUB1, OTUD6B, OVOL2, OXGR1, OXR1, P2RX2, P4HB, PACRG, PACS1, PACS2, PADI3, PADI6, PAFAH1B1, PAGE4, PAK3, PAK5, PALD1, PALLD, PALM2AKAP2, PAM, PAOX, PAPPA, PAPPA2,
PAQR5, PAQR8, PARD3B, PARD6G, PARK7, PARP1, PARP11, PARP12, PARP8, PARVA, PARVG, PASD1, PAX2, PAX3, PAX5, PBLD, PBX1, PBX3, PCBP3, PCDH10, PCDH15, PCDH18, PCDH7, PCDH9, PCDHA3,
PCDHAC2, PCF11, PCGF3, PCMTD1, PCNT, PCNX2, PCSK2, PCSK5, PCSK6, PCSK9, PCYT2, PDCD1LG2, PDCD6IP, PDCL3, PDE11A, PDE2A, PDE4B, PDE4D, PDE4DIP, PDE7A, PDE8B, PDGFB, PDGFD, PDHA1, PDHA2,
PDIA4, PDK1, PDLIM5, PDXK, PDZD7, PDZRN4, PEBP4, PEG3, PEMT, PEPD, PEX2, PEX26, PFKFB3, PFKP, PGAP1, PGLYRP4, PGRMC1, PHACTR1, PHACTR3, PHB1, PHEX, PHF21B, PHF3, PHIP, PHLDA2,
PHLDB1, PHLPP1, PHOX2A, PHTF2, PID1, PIEZO2, PIGL, PIGX, PIK3C3, PIM1, PIP4K2A, PIP5K1C, PITPNB, PITPNM2, PITX1, PITX2, PKD1L1, PKD1L2, PKD2L2, PKHD1, PKHD1L1, PKIA, PKIG, PKN2, PKP1,
PLA2G4A, PLAAT3, PLCB1, PLCB4, PLCG2, PLCH1, PLCL1, PLD5, PLEKHA5, PLEKHB1, PLEKHG4, PLLP, PLOD2, PLP1, PLPP1, PLPP7, PLPPR1, PLS3, PLSCR1, PLSCR2, PLSCR3, PLXDC2, PLXNA1, PLXNA2, PLXNA4,
PLXNB1, PLXNB3, PMAIP1, PMEPA1, PMFBP1, PMPCA, PMS1, PNMA2, PNO1, PNPLA3, PNPLA8, POC1A, POC1B, PODN, PODXL, POGK, POLA1, POLDIP3, POLE, POLE4, POLN, POLR3B, POLR3E, POMK, POP5,
POSTN, POTEA, POTEB, POU2F1, POU2F3, POU3F1, POU3F2, POU3F3, POU3F4, PPARA, PPARGC1A, PPARGC1B, PPCDC, PPIC, PPIL4, PPM1E, PPM1G, PPM1J, PPP1R13B, PPP1R14A, PPP1R14C, PPP1R14D, PPP1R21, PPP1R26, PPP1R3D,
PPP1R9A, PPP2R5A, PPP4R1L, PPP4R2, PPP4R4, PRCC, PRDM12, PRDM15, PRDM16, PRDM2, PRDM5, PRDM7, PRDM9, PRDX4, PREX1, PREX2, PRG2, PRIM2, PRIMA1, PRKAG2, PRKCA, PRKCE, PRKCZ, PRKD3, PRKDC,
PRKG1, PRKN, PRKX, PRMT6, PRMT8, PROKR1, PROM2, PROX1, PRPF38A, PRPS2, PRR11, PRR15, PRR16, PRR20A, PRR23C, PRR5, PRRG1, PRRX2, PRSS1, PRSS12, PSAT1, PSD3, PSMA8, PSMB3, PSMC2,
PSMD7, PSMF1, PSTPIP1, PSTPIP2, PTCH2, PTCHD4, PTEN, PTGER4, PTGFRN, PTGIS, PTGR1, PTH2R, PTHLH, PTPDC1, PTPN13, PTPN3, PTPRB, PTPRD, PTPRG, PTPRM, PTPRN2, PTPRO, PTPRS, PTPRT, PTPRU,
PTPRZ1, PUS7, PVALB, PWWP3B, PXDNL, PXN, PYGM, PZP, QRICH2, QTMAN, RAB11FIP1, RAB20, RAB21, RAB28, RAB2A, RAB37, RAB38, RAB3C, RAB3IP, RAB4A, RAB5B, RAB6A, RABGAP1, RABGAP1L, RAC1,
RAC2, RAD50, RAD51B, RAD52, RAE1, RAF1, RALB, RALGAPB, RALGPS1, RALGPS2, RALY, RAMP3, RANBP17, RANGAP1, RAP2C, RAPSN, RARS2, RASA1, RASA2, RASA3, RASD2, RASGRF1, RASGRF2, RASGRP3, RASSF3,
RASSF4, RASSF9, RAX, RBFOX1, RBFOX2, RBM12B, RBM18, RBM19, RBM24, RBM26, RBM38, RBM46, RBMS1, RBMS3, RBPJ, RBPMS, RC3H1, RCAN1, RCAN2, RCL1, RCN1, RCOR1, RDH16, REEP1, REG3G,
RERE, RERGL, RETREG1, RFC3, RFX1, RFX4, RFX6, RGS17, RGS18, RGS2, RGS22, RGS3, RGS6, RGS9, RHCG, RHOH, RHOU, RIC1, RIC3, RIGI, RIMBP2, RIMKLB, RIN2, RIN3, RINT1,
RIOK2, RIPK1, RIPK2, RNASEH1, RNF122, RNF144A, RNF144B, RNF2, RNF212, RNF216, RNF24, RNF32, RNF44, RNF6, ROBO1, ROBO2, ROR1, RORA, RORB, RP1, RPH3A, RPH3AL, RPIA, RPL13, RPL3,
RPL34, RPL39, RPL7, RPLP1, RPRD2, RPRM, RPS24, RPS29, RPS6KA3, RPS6KA5, RPS6KC1, RPTOR, RRAGC, RRAS2, RRBP1, RREB1, RRM1, RRP15, RRS1, RSBN1L, RSF1, RSPH14, RSPO2, RSPO3, RSRC1,
RSRC2, RTL3, RTL6, RTN4RL2, RTTN, RUNX1, RUNX1T1, RWDD3, RXFP1, RXRA, RYBP, RYR2, RYR3, S100A10, S100A2, S1PR2, SACM1L, SAFB2, SALL1, SALL3, SALL4, SAMD11, SAMD12, SAMTOR, SARAF,
SAXO6, SBF2, SCAF11, SCAMP2, SCARB2, SCEL, SCML2, SCN10A, SCN2A, SCN4A, SCN5A, SCN7A, SCN9A, SCNN1G, SCOC, SCRG1, SCRN1, SCYL1, SDAD1, SDC3, SDK1, SDK2, SEC14L1, SEC23A, SEC23B,
SEC61G, SECTM1, SEL1L3, SELENBP1, SELENOO, SEMA3A, SEMA3C, SEMA3D, SEMA3G, SEMA4A, SEMA5A, SEMA6A, SEMA6D, SEMA7A, SENP1, SERP1, SERPINB1, SERPINB13, SERPINB5, SERPINB7, SERPINB8, SERPINB9, SETBP1, SETD2, SETD4,
SEZ6, SF3B4, SFMBT1, SFMBT2, SFRP1, SFSWAP, SFTPB, SFXN1, SFXN5, SGCG, SGCZ, SGO2, SH2B2, SH2B3, SH2D3C, SH3BGRL, SH3BGRL2, SH3BP1, SH3BP5, SH3GL2, SH3GL3, SH3PXD2A, SH3PXD2B, SH3TC2, SHANK2,
SHC1, SHC4, SHH, SHISA6, SHPK, SHQ1, SHTN1, SI, SIGLEC7, SIGLECL1, SIK1, SIK3, SIL1, SIM2, SIPA1, SIPA1L2, SIRPA, SIRPB1, SIRT5, SKAP2, SKIC3, SLA, SLC10A2, SLC12A4, SLC12A5,
SLC12A8, SLC13A1, SLC13A2, SLC14A2, SLC15A2, SLC15A4, SLC16A1, SLC16A10, SLC16A12, SLC16A7, SLC17A4, SLC19A1, SLC19A2, SLC1A3, SLC1A7, SLC20A2, SLC23A2, SLC24A3, SLC24A4, SLC24A5, SLC25A12, SLC25A13, SLC25A14, SLC25A40, SLC25A46,
SLC26A11, SLC26A3, SLC29A3, SLC2A1, SLC2A13, SLC2A9, SLC30A1, SLC30A10, SLC30A4, SLC30A9, SLC32A1, SLC34A2, SLC35A5, SLC35B3, SLC35F3, SLC37A3, SLC38A1, SLC38A10, SLC38A4, SLC38A7, SLC38A9, SLC39A10, SLC39A11, SLC39A14, SLC3A2,
SLC43A1, SLC44A2, SLC44A3, SLC4A1, SLC4A10, SLC4A3, SLC4A7, SLC5A11, SLC5A6, SLC66A2, SLC6A1, SLC6A13, SLC6A14, SLC6A2, SLC71A1, SLC7A1, SLC7A11, SLC7A2, SLC7A5, SLC8A1, SLC9C1, SLCO2B1, SLCO3A1, SLCO4A1, SLF1,
SLIT3, SLITRK1, SLITRK4, SLITRK6, SLTM, SMAD1, SMAD6, SMARCA1, SMARCAD1, SMARCD3, SMC5, SMIM15, SMO, SMOC1, SMPD3, SMUG1, SMYD2, SMYD3, SNAP25, SNAPC1, SNCAIP, SNCB, SNRPA1, SNRPN, SNTA1,
SNTB1, SNTG2, SNX10, SNX13, SNX14, SNX16, SNX25, SNX29, SNX31, SNX32, SNX4, SNX5, SNX7, SNX9, SOCS2, SOHLH1, SORBS1, SORBS2, SORCS1, SORCS2, SOSTDC1, SOX11, SOX14, SOX17, SOX21,
SOX5, SOX6, SOX9, SP140, SP3, SP4, SP8, SPAG17, SPAG9, SPANXC, SPATA18, SPATA31D1, SPATA8, SPCS3, SPECC1L, SPIC, SPIRE2, SPMIP10, SPMIP2, SPMIP9, SPOCD1, SPOCK1, SPRED1, SPRY1, SPRY2,
SPRY3, SPRY4, SPTBN1, SPTBN2, SQOR, SRCIN1, SRD5A2, SREBF2, SREK1IP1, SRFBP1, SRGAP1, SRGAP3, SRI, SRP54, SRP68, SRPK2, SRPRB, SRRM2, SRRM4, SS18L1, SSBP4, SSH1, SSH2, SSTR4, SSTR5,
SSU72, ST3GAL1, ST3GAL4, ST3GAL5, ST3GAL6, ST6GAL2, ST6GALNAC3, ST6GALNAC6, ST7, ST8SIA4, STAB2, STAG1, STAG2, STARD10, STARD13, STARD3, STARD5, STARD6, STARD8, STAT5A, STIM1, STIM2, STK17B, STK31, STK32B,
STK32C, STK39, STK4, STMN2, STMN3, STON2, STRADB, STRBP, STX12, STX16, STX18, STX2, STXBP1, STXBP5, STXBP6, SUB1, SUCLG2, SUCNR1, SULF2, SULT1C2, SUN1, SUPV3L1, SURF1, SV2C, SVIL,
SYF2, SYK, SYN2, SYNCRIP, SYNE2, SYNPO2, SYNPR, SYT1, SYT10, SYT13, SYT14, SYT4, SYTL3, TAB1, TAC1, TACC2, TACR3, TACSTD2, TADA3, TAF1B, TAF1D, TAF4, TAFA1, TAFA3, TAFA5,
TAOK3, TARBP1, TARS1, TAS2R1, TAS2R7, TASP1, TATDN2, TBC1D1, TBC1D14, TBC1D15, TBC1D16, TBC1D19, TBC1D20, TBC1D22A, TBC1D4, TBC1D8, TBCE, TBCK, TBL1X, TBL1XR1, TBX15, TBX20, TBX3, TBX4, TBXAS1,
TCAF1, TCF15, TCF25, TCF7L1, TDRD1, TDRD7, TEAD1, TECRL, TEK, TENM1, TENT5A, TENT5C, TEX14, TEX15, TEX19, TFAP2B, TFAP2D, TFAP2E, TFAP4, TFCP2L1, TFE3, TFPI2, TFRC, TG, TGFA,
TGFBR2, TGM6, THADA, THAP6, THBS1, THBS3, THRAP3, THRB, TIE1, TIMP2, TIPE3, TIPRL, TJP1, TK1, TLE1, TLE3, TLE4, TLE5, TLK1, TLR4, TM4SF4, TM6SF1, TM9SF4, TMC8, TMCC1,
TMCC3, TMED9, TMEFF2, TMEM105, TMEM106A, TMEM106B, TMEM108, TMEM117, TMEM121, TMEM126B, TMEM132B, TMEM132E, TMEM163, TMEM164, TMEM168, TMEM178A, TMEM18, TMEM182, TMEM200B, TMEM201, TMEM38B, TMEM45A, TMEM98, TMOD1, TMPRSS6,
TMPRSS9, TMSB15A, TMTC1, TMTC2, TMTC4, TMX3, TNFAIP3, TNFRSF11B, TNFRSF17, TNFRSF19, TNFRSF8, TNFSF11, TNFSF18, TNKS2, TNN, TNNI1, TNNT3, TNPO3, TNR, TNRC6B, TNRC6C, TNS1, TNS2, TNS3, TOB1,
TOLLIP, TOP2A, TOP3A, TOP3B, TOX, TP53BP2, TP53I11, TP53TG3, TP63, TPCN1, TPD52, TPK1, TPMT, TPRA1, TPSB2, TPSD1, TPT1P8, TRADD, TRAF3IP2, TRAF6, TRAM1L1, TRAPPC9, TRARG1, TRAT1, TRDN,
TRERF1, TRHDE, TRIB1, TRIB2, TRIM11, TRIM15, TRIM2, TRIM23, TRIM24, TRIM36, TRIM58, TRIM61, TRIM62, TRIM63, TRIML1, TRIO, TRIOBP, TRIP12, TRPC4, TRPC4AP, TRPM3, TRPS1, TRPV2, TRPV3, TSEN2,
TSGA10, TSHZ1, TSHZ2, TSHZ3, TSKU, TSN, TSNARE1, TSPAN2, TSPAN3, TSPAN32, TSPAN9, TSPYL5, TSSK1A, TST, TTC1, TTC14, TTC21B, TTC23, TTC27, TTC4, TTC8, TTK, TTLL1, TTLL11, TTLL7,
TTLL9, TTN, TTYH2, TTYH3, TUB, TUBGCP4, TXNDC12, TXNRD1, TYRP1, TYW1, U2AF1, UBAP1, UBB, UBE2E2, UBE2E3, UBE2U, UBE2W, UBE3A, UBXN10, UBXN2A, UCK2, UGT2A3, UGT3A1, UGT8, UHMK1,
UHRF2, UNC5A, UNC5B, UNC5C, UPF2, UQCRFS1, UROC1, USH1C, USP10, USP12, USP25, USP37, USP38, USP47, USP49, USP54, USP7, USP8, UTF1, UTP14A, UTP15, UVSSA, VAMP3, VANGL1, VAPA,
VAPB, VAV3, VAX2, VCX2, VCX3A, VDR, VEPH1, VEZF1, VGLL3, VIPR2, VMO1, VMP1, VPS13B, VPS13C, VPS13D, VPS26C, VPS37A, VPS39, VPS53, VPS8, VRK1, VRK2, VSNL1, VSTM2A, VWA3B,
VWA5B1, VWC2, WAC, WASF2, WBP1, WBP11, WBP4, WDFY3, WDR26, WDR27, WDR31, WDR36, WDR49, WDR70, WDR72, WDR88, WDR91, WFIKKN2, WIF1, WLS, WNT4, WNT7A, WNT7B, WRAP73, WRNIP1,
WSCD1, WWC2-AS2, WWOX, WWP2, XAB2, XBP1, XCL2, XIRP2, XKR4, XKR5, XPNPEP1, XPO1, XPR1, XRCC2, XRCC4, XRN2, XTBD1, XYLT1, YAF2, YEATS4, YIPF5, YPEL1, YPEL2, YPEL5, YTHDC2,
YTHDF1, YTHDF3, YWHAQ, ZBBX, ZBTB1, ZBTB10, ZBTB18, ZBTB20, ZBTB21, ZBTB32, ZBTB7C, ZC3H12B, ZC3H15, ZC3H18, ZC3H3, ZCCHC14, ZCCHC7, ZCWPW1, ZCWPW2, ZDHHC11, ZDHHC14, ZDHHC15, ZDHHC17, ZDHHC19, ZDHHC2,
ZDHHC21, ZDHHC22, ZDHHC4, ZDHHC8, ZEB1, ZEB2, ZFAND3, ZFAT, ZFP64, ZFPM1, ZFPM2, ZFYVE26, ZHX2, ZHX3, ZIC1, ZIC3, ZIC4, ZIM2, ZKSCAN2, ZMAT4, ZMIZ1, ZMYND11, ZMYND8, ZNF107, ZNF14,
ZNF142, ZNF184, ZNF217, ZNF23, ZNF24, ZNF254, ZNF280D, ZNF326, ZNF333, ZNF33B, ZNF34, ZNF341, ZNF354A, ZNF354C, ZNF385B, ZNF385D, ZNF407, ZNF41, ZNF423, ZNF43, ZNF438, ZNF44, ZNF462, ZNF473, ZNF483,
ZNF507, ZNF514, ZNF532, ZNF536, ZNF546, ZNF592, ZNF595, ZNF608, ZNF609, ZNF621, ZNF622, ZNF638, ZNF648, ZNF652, ZNF662, ZNF680, ZNF683, ZNF692, ZNF703, ZNF710, ZNF718, ZNF770, ZNF777, ZNF804A, ZNF804B,
ZNFX1, ZNRD2, ZNRF2, ZP2, ZP4, ZPBP, ZRANB3, ZSCAN20, ZSCAN25, ZWINT, ZXDC
